Behcet's disease
Xenopus tropicalis, Alliance of Genome Resources disease annotations

An autoimmune disease that is characterized by mucocutaneous manifestations, including recurrent oral and genital ulcerations, ocular manifestations, especially chronic relapsing uveitis, and systemic vasculitis involving arteries and veins of all sizes.

Identifier: DOID:13241
Synonyms: Adamantiades-Behcet disease; Adamantiades-Behcet Diseases; BD; Behcet's Syndrome; Behcet disease; Behcet Syndrome
Parent terms: is a autoimmune disease of cardiovascular system; is a anterior uveitis; is a mouth disease; is a primary immunodeficiency disease; is a vasculitis; is a Hereditary Autoinflammatory Diseases; is a vascular skin disease
Evidence codes: IEA electronic annotation

Associated genes (72):
- nos3 (nitric oxide synthase 3): implicated via orthology, IEA based on NOS3 (Hsa)
- il10 (interleukin 10): marker via orthology, IEA based on IL10 (Hsa) | implicated via orthology, IEA based on IL10 (Hsa)
- ccr2 (chemokine (C-C motif) receptor 2): marker via orthology, IEA based on CCR5 (Hsa)
- cat.3 (catalase, gene 3): marker via orthology, IEA based on CAT (Hsa)
- proz (protein Z, vitamin K-dependent plasma glycoprotein): implicated via orthology, IEA based on PROZ (Hsa)
- LOC100487812 (galactoside 2-alpha-L-fucosyltransferase 2): implicated via orthology, IEA based on FUT2 (Hsa)
- LOC100485927 (toll-like receptor 2 type-2): marker via orthology, IEA based on TLR2 (Hsa) | implicated via orthology, IEA based on TLR2 (Hsa)
- f5 (coagulation factor V (proaccelerin, labile factor)): implicated via orthology, IEA based on F5 (Hsa)
- slc11a1 (solute carrier family 11 member 1): implicated via orthology, IEA based on SLC11A1 (Hsa)
- XB22062350 (provisional ortholog of N-acetyltransferase 2): implicated via orthology, IEA based on NAT2 (Hsa)
- stat3 (signal transducer and activator of transcription 3 gene 1): implicated via orthology, IEA based on STAT3 (Hsa)
- mhc2-dab (major histocompatibility complex, class II, DA beta): implicated via orthology, IEA based on HLA-DQB1 (Hsa), HLA-DRB1 (Hsa)
- LOC116406860 (Fc receptor-like protein 3): implicated via orthology, IEA based on FCGR3A (Hsa)
- edn1 (endothelin 1): marker via orthology, IEA based on EDN1 (Hsa)
- apcs.2 (amyloid P component, serum, gene 2): marker via orthology, IEA based on CRP (Hsa)
- mmp2 (matrix metallopeptidase 2): marker via orthology, IEA based on MMP2 (Hsa)
- tlr3 (toll like receptor 3): marker via orthology, IEA based on TLR3 (Hsa)
- hmox1 (heme oxygenase 1): marker via orthology, IEA based on HMOX1 (Hsa)
- crp.2 (C-reactive protein, pentraxin-related, gene 2): marker via orthology, IEA based on CRP (Hsa)
- vdr (vitamin D receptor): implicated via orthology, IEA based on VDR (Hsa)
- vegfb (vascular endothelial growth factor B): marker via orthology, IEA based on VEGFA (Hsa)
- LOC116406858 (high affinity immunoglobulin gamma Fc receptor I-like): implicated via orthology, IEA based on FCGR3A (Hsa)
- tlr2 (toll like receptor 2): implicated via orthology, IEA based on TLR2 (Hsa) | marker via orthology, IEA based on TLR2 (Hsa)
- dhcr7 (7-dehydrocholesterol reductase): implicated via orthology, IEA based on DHCR7 (Hsa)
- cat (catalase, gene 1): marker via orthology, IEA based on CAT (Hsa)
- stat4 (signal transducer and activator of transcription 4): implicated via orthology, IEA based on STAT4 (Hsa)
- LOC100494903 (intercellular adhesion molecule 5): implicated via orthology, IEA based on ICAM1 (Hsa)
- vwf (von Willebrand factor): implicated via orthology, IEA based on VWF (Hsa)
- tgfb1 (transforming growth factor beta 1): implicated via orthology, IEA based on TGFB1 (Hsa)
- ace (angiotensin I converting enzyme): implicated via orthology, IEA based on ACE (Hsa)
- ifng (interferon gamma): marker via orthology, IEA based on IFNG (Hsa)
- mhc2-dmb (major histocompatibility complex, class II, DM beta): implicated via orthology, IEA based on HLA-DMB (Hsa)
- tnf (tumor necrosis factor): implicated via orthology, IEA based on TNF (Hsa)
- mhc2-dma (major histocompatibility complex, class II, DM alpha): implicated via orthology, IEA based on HLA-DMA (Hsa)
- tnfrsf1a (TNF receptor superfamily member 1A): marker via orthology, IEA based on TNFRSF1A (Hsa)
- pon2 (paraoxonase 2): marker via orthology, IEA based on PON1 (Hsa)
- LOC100496716 (interleukin-18): implicated via orthology, IEA based on IL18 (Hsa)
- itga2 (integrin subunit alpha 2): implicated via orthology, IEA based on ITGA2 (Hsa)
- serpine1 (serpin peptidase inhibitor, clade E (nexin, plasminogen activator inhibitor type 1), member 1): marker via orthology, IEA based on SERPINE1 (Hsa)
- adipoq (adiponectin, C1Q and collagen domain containing): marker via orthology, IEA based on ADIPOQ (Hsa)
- stat3.2 (signal transducer and activator of transcription 3, gene 2): implicated via orthology, IEA based on STAT3 (Hsa)
- LOC100497569 (galactoside 2-alpha-L-fucosyltransferase 2): implicated via orthology, IEA based on FUT2 (Hsa)
- mhc1-uca (major histocompatibility complex, class 1, UC alpha chain): implicated via orthology, IEA based on HLA-B (Hsa)
- sod1 (superoxide dismutase 1): marker via orthology, IEA based on SOD1 (Hsa)
- cat.2 (catalase, gene 2): marker via orthology, IEA based on CAT (Hsa)
- itgad (integrin subunit alpha D): marker via orthology, IEA based on ITGAM (Hsa)
- il21r (interleukin 21 receptor): implicated via orthology, IEA based on IL21R (Hsa)
- crp.1 (C-reactive protein, pentraxin-related, gene 1): marker via orthology, IEA based on CRP (Hsa)
- fut1 (fucosyltransferase 1 (H blood group)): implicated via orthology, IEA based on FUT2 (Hsa)
- mbl2 (mannose binding lectin 2): marker via orthology, IEA based on MBL2 (Hsa) | implicated via orthology, IEA based on MBL2 (Hsa)
- ptpn22 (protein tyrosine phosphatase non-receptor type 22): implicated via orthology, IEA based on PTPN22 (Hsa)
- fut2 (fucosyltransferase 2 (H blood group)): implicated via orthology, IEA based on FUT2 (Hsa)
- il6 (interleukin 6): marker via orthology, IEA based on IL6 (Hsa)
- mhc1-uaa (major histocompatibility complex, class I, UA alpha chain): implicated via orthology, IEA based on HLA-B (Hsa)
- vegfa (vascular endothelial growth factor A): marker via orthology, IEA based on VEGFA (Hsa)
- ctla4 (cytotoxic T-lymphocyte associated protein 4): implicated via orthology, IEA based on CTLA4 (Hsa)
- vim (vimentin): implicated via orthology, IEA based on VIM (Hsa)
- cfb (complement factor B): marker via orthology, IEA based on CFB (Hsa)
- cpb2 (carboxypeptidase B2): marker via orthology, IEA based on CPB2 (Hsa)
- fas (Fas cell surface death receptor): marker via orthology, IEA based on FAS (Hsa)
- LOC116407803 (integrin alpha-M-like): marker via orthology, IEA based on ITGAM (Hsa)
- mmp9.2 (matrix metallopeptidase 9 gene 2): marker via orthology, IEA based on MMP9 (Hsa)
- LOC101735096 (integrin alpha-D): marker via orthology, IEA based on ITGAM (Hsa)
- cd40lg (CD40 ligand (TNF superfamily, member 5, hyper-IgM syndrome)): marker via orthology, IEA based on CD40LG (Hsa)
- irf8 (interferon regulatory factor 8): implicated via orthology, IEA based on IRF8 (Hsa)
- cyp1a1 (cytochrome P450 family 1 subfamily A member 1): implicated via orthology, IEA based on CYP1A1 (Hsa)
- LOC105946938 (interleukin-1 beta-like): marker via orthology, IEA based on IL1B (Hsa)
- il1b (interleukin 1 beta): marker via orthology, IEA based on IL1B (Hsa)
- ikbkg (inhibitor of nuclear factor kappa B kinase subunit gamma): implicated via orthology, IEA based on IKBKG (Hsa)
- apcs.3 (amyloid P component, serum gene 1): marker via orthology, IEA based on CRP (Hsa)
- LOC100494743 (intercellular adhesion molecule 5): implicated via orthology, IEA based on ICAM1 (Hsa)
- il18 (interleukin 18 gene 1): implicated via orthology, IEA based on IL18 (Hsa)
